response to desiccation
Arabidopsis thaliana, Gene Ontology annotations

Any process that results in a change in state or activity of a cell or an organism (in terms of movement, secretion, enzyme production, gene expression, etc.) as a result of a desiccation stimulus, extreme dryness resulting from the prolonged deprivation of water.

Identifier: GO:0009269
Parent terms: is a response to water deprivation
Aspect: biological process
Evidence codes: IDA direct assay; IEA electronic annotation; IEP expression pattern; IMP mutant phenotype; TAS traceable author statement

Genes annotated directly (15):
- RD20 (Caleosin-related family protein): acts upstream of or within, IEP PMID:10965948; TAS PMID:10965948
- ALDH7B4 (aldehyde dehydrogenase 7B4): acts upstream of or within, IEP PMID:15830124
- GRP-3 (glycine-rich protein 3): acts upstream of or within, IEP PMID:2152168
- LHCB2.2 (photosystem II light harvesting complex protein 2.2): involved in, IEP PMID:23598180
- LHCB2.1 (photosystem II light harvesting complex protein 2.1): involved in, IEP PMID:23598180
- P5CS1 (delta1-pyrroline-5-carboxylate synthase 1): acts upstream of or within, IEP PMID:7773306
- LHCB2.3 (photosystem II light harvesting complex protein 2.3): involved in, IEP PMID:23598180
- PER1 (1-cysteine peroxiredoxin 1): acts upstream of or within, TAS PMID:9580097
- ERD14 (Dehydrin family protein): acts upstream of or within, IEP PMID:11292073
- ALDH3H1 (aldehyde dehydrogenase 3H1): acts upstream of or within, IEP PMID:15830124
- GRP2 (glycine rich protein 2): involved in, IEP PMID:2152168
- MYC2 (Basic helix-loop-helix (bHLH) DNA-binding family protein): acts upstream of or within, IEP PMID:9368419
- LEA4-5 (Late Embryogenesis Abundant 4-5): involved in, IDA PMID:27006402
- RCI3 (Peroxidase superfamily protein): acts upstream of or within, IMP PMID:12366797
- AOC1 (allene oxide cyclase 1): acts upstream of or within, IEP PMID:8075396

Genes annotated directly: involved in, IEA (4):
LEA14, AT2G44060, AT3G44380, AT2G46140
